# serotonin binding

Organism: Sus scrofa
Source: Gene Ontology annotations
Aspect: molecular function
Evidence codes: IBA biological aspect of ancestor; IEA electronic annotation

Binding to serotonin (5-hydroxytryptamine), a monoamine neurotransmitter occurring in the peripheral and central nervous systems, also having hormonal properties.

Genes annotated directly (1):
- SLC6A4 (solute carrier family 6 member 4): enables, IBA

Genes annotated directly: enables, IEA (8):
HTR2B, HTR1B, HTR3A, HTR2A, HTR2C, HTR1D, HTR1E, HTR1F

Identifier: GO:0051378
Synonyms: 5-hydroxytryptamine binding
Parent terms: is a cation binding; is a amine binding; is a heterocyclic compound binding
